# Rnf103

Organism: Mus musculus
Source: miEAA, miRTarBase mature

microRNAs (5):
mmu-miR-17-5p, mmu-miR-297a-5p, mmu-miR-301b-3p, mmu-miR-362-5p, mmu-miR-451a
